GRK4 (G protein-coupled receptor kinase 4)
Homo sapiens, KEA3, PhosphoSitePlus 2021 library

Content: substrates from PhosphoSitePlus

Substrates (2):
- BDKRB2 (bradykinin receptor B2)
- GRK4 (G protein-coupled receptor kinase 4)
